Organism: Rattus norvegicus
Source: Alliance of Genome Resources disease annotations
Evidence codes: IEA electronic annotation

Associated genes (22):
- Ryr1 (ryanodine receptor 1): implicated via orthology, IEA based on RYR1 (Hsa)
- Sox17 (SRY-box transcription factor 17): marker via orthology, IEA based on SOX17 (Hsa)
- Tnfsf4 (TNF superfamily member 4): implicated via orthology, IEA based on Tnfsf4 (Mmu)
- Slc6a4 (solute carrier family 6 member 4): implicated via orthology, IEA based on SLC6A4 (Hsa)
- Fgfr2 (fibroblast growth factor receptor 2): marker via orthology, IEA based on FGFR2 (Hsa)
- Vip (vasoactive intestinal peptide): implicated via orthology, IEA based on Vip (Mmu)
- Smad9 (SMAD family member 9): implicated via orthology, IEA based on SMAD9 (Hsa), Smad9 (Mmu)
- Mir23a (microRNA 23a): marker via orthology, IEA based on MIR23A (Hsa)
- Fbxo32 (F-box protein 32): marker via orthology, IEA based on FBXO32 (Hsa)
- Trim63 (tripartite motif containing 63): marker via orthology, IEA based on TRIM63 (Hsa)
- Capns1 (calpain, small subunit 1): implicated via orthology, IEA based on CAPNS1 (Hsa)
- Mfn2 (mitofusin 2): marker via orthology, IEA based on MFN2 (Hsa)
- Bmpr2 (bone morphogenetic protein receptor type 2): implicated via orthology, IEA based on BMPR2 (Hsa), Bmpr2 (Mmu)
- Atp13a3 (ATPase 13A3): implicated via orthology, IEA based on ATP13A3 (Hsa)
- Pparg (peroxisome proliferator-activated receptor gamma): implicated via orthology, IEA based on Pparg (Mmu)
- Adora2a (adenosine A2a receptor): implicated via orthology, IEA based on Adora2a (Mmu)
- Ptgis (prostaglandin I2 synthase): implicated via orthology, IEA based on PTGIS (Hsa)
- Mfn1 (mitofusin 1): marker via orthology, IEA based on MFN1 (Hsa)
- Id1 (inhibitor of DNA binding 1): marker via orthology, IEA based on ID1 (Hsa)
- Kcnk3 (potassium two pore domain channel subfamily K member 3): implicated via orthology, IEA based on KCNK3 (Hsa)
- Cav1 (caveolin 1): implicated via orthology, IEA based on CAV1 (Hsa)
- Il6 (interleukin 6): implicated via orthology, IEA based on IL6 (Hsa)

Disease: primary pulmonary hypertension
A chronic pulmonary heart disease characterized by an increase of blood pressure in the pulmonary artery, pulmonary vein, or pulmonary capillaries, among others, has symptoms shortness of breath, dizziness, fainting, leg swelling.
Identifier: DOID:14557
Synonyms: familial primary pulmonary hypertension; heritable pulmonary arterial hypertension; idiopathic and/or familial pulmonary arterial hypertension; idiopathic pulmonary arterial hypertension; idiopathic pulmonary hypertension; idiopathic pulmonary hypertensions
Parent terms: is a digenic disease; is a chronic pulmonary heart disease; is a pulmonary hypertension
